Organism: Caenorhabditis elegans
Source: Gene Ontology annotations
Aspect: biological process
Evidence codes: IBA biological aspect of ancestor

Genes annotated directly (1):
- yars-2 (Tyrosine--tRNA ligase): involved in, IBA

GO term: mitochondrial tyrosyl-tRNA aminoacylation
The process of coupling tyrosine to tyrosyl-tRNA in a mitochondrion, catalyzed by tyrosyl-tRNA synthetase. In tRNA aminoacylation, the amino acid is first activated by linkage to AMP and then transferred to either the 2'- or the 3'-hydroxyl group of the 3'-adenosine residue of the tRNA.
Identifier: GO:0070184
Parent terms: is a tyrosyl-tRNA aminoacylation; is a tRNA aminoacylation for mitochondrial protein translation
